Organism: Homo sapiens
Source: ChEA3 tissue library, circulatory
Content: genes co-expressed with the factor in samples of this tissue

Co-expressed genes (300):
RP11-52B19.10, RUNDC3A, CH17-60O17.11, IGHVII-44-2D, CYP2B6, FAM221B, NYAP2, AARD, DPYSL5, PRAM1, AC005281.1, HMGN1P10, AC110926.4, PMCHL1, MTCO1P25, RPL21P135, PCDHA9, PSMD10P2, PLA2G4B, KRTAP9-6, AC105339.1, CYP3A43, SIAH3, CCDC27, KCNC2,
AC005154.7, SNTG1, RNF223, RPL7P41, NLRP11, ADAM5, VENTXP4, FRG2, RP11-367E12.4, PRORY, DEPDC4, KCNH6, RP3-499B10.3, DFFB, WDR97, AZU1, SLC30A8, OLAH, CYP4F3, GTF2IRD2P1, DCX, ZBTB3, BNIPL, AC074141.3, IZUMO2,
FGF8, CTB-159G17.3, ZNF716, DYDC1, OR13I1P, AC093698.1, KIAA1210, MTND2P12, NCCRP1, APOBEC3F, SLC15A1, MINAR2, SPATA21, ANKRD62, MROH7-TTC4, RP11-809N15.3, GOLGA6L1, ANKRD16, DUSP28, MDS2, MYL10, CTD-2568A17.1, CLEC3A, ZNF764, TTC21A,
C1QTNF2, TMPRSS11B, RD3, PMCHL2, HMGB1P39, GABRG3, SLC47A2, AC005086.2, SLC68A1, OLA1P2, CTB-167G5.6, SLC26A4, RP11-643G16.4, RP11-467J12.4, FLG2, RP11-362F19.2, RP11-382D8.5, RAB36, DAND5, MTHFSD, MS4A10, ZNF414, CA6, RP11-570L14.1, RP5-994D16.11,
CEACAM5, LINC03042, ALOX15, DMC1, CRX, FRMPD1, UBE2L5, RP11-473P24.2, C9orf153, KCNJ11, BNIP3P37, BNIP3P28, RPL9P18, ALPP, NLRP8, SEZ6, CALN1, ZMYND10, RAET1E, AGXT, RP11-123C21.2, ABCC13, DNAAF1, CDHR4, RADIL,
RSPH10B2, AARSD1, CNGB1, RP4-701O16.5, AC005752.10, CTRC, STAC2, GRK4, RIOX1, LILRA5, RP11-339B9.1, ZYG11A, ACTL11P, CHGB, SLC22A11, BSND, PBOV1, SLC5A5, CPLX4, PSPN, EPHA1, ARL11, CPB1, EFCAB10, RP11-34P1.1,
RSPH10B, ZNF169, HNRNPCP1, ANKRD45, SIGLEC11, TRPM8, FUT9, VIM2P, H4C15, RPL5P6, ATP1A4, MARVELD3, MORN1, CDH7, MAST1, BCL2L15, TEDDM1, KICS2, CREG2, KIAA0513, C16orf89, TMEM191C, TNFRSF17, CTSW, TMEM105,
CTD-2651B20.4, METTL16, MYADML, ZNRF3, FUT2BP, PPP1R14D, ZSCAN4, RND1, RND2, FAM182B, ATF4P4, AGMAT, EYA1, PAQR8, TMC4, GRTP1, HSFY1, CTD-2501B8.1, AC005176.2, AL354828.1, RP11-628J14.1, FCRL2, FTLP10, PAX1, GSDMA,
RP11-146F11.2, HMGB1P8, ZNG1F, RSPH14, RTP1, LIX1, LURAP1, B3GALT1, CTD-2372A4.1, FAM186A, KCNT1, SALL3, FAM153CP, SPACA9, BCL2L14, RP11-515E23.1, OR7E59P, CHIAP2, RPL7AP64, TINCR, CEACAM8, CCNB3P1, XPOTP1, YY1P1, RP3-399J4.4,
MTND5P21, RP11-791G16.2, RP11-207F8.1, RP11-11M20.2, GARIN2, FBXO44, FRG2B, TPT1P2, PPATP1, VWA5B1, PIGFP1, SLC7A10, RP11-64C12.3, DDX25, C10orf67, SLC3A1, TMEM266, OR7E126P, RIPPLY3, MRLN, FAM3B, SV2C, ABHD1, SMIM31, NOS2P3,
RNFT1P2, RP11-290P14.2, SVOP, CTD-2349B8.1, IAPP, CTD-2299E8.1, POU2F3, RP11-694O4.1, GDI2P1, PRR19, RP11-334A14.2, RP11-804M7.1, ADAM29, RRN3P3, TTPA, KLK11, KIF21B, PEAK3, PNPLA1, DUXAP7, ASPHD2, HMGN1P35, EIF3EP2, PAX9, HMGN1P14,
GNAZ, RP11-177B4.1, GRIP1, RNF157, CNNM2, RP11-574M7.2, AC111200.2, KLHL34, SLC29A4, ZNF492, TMEM145, SNTG2, RP11-835E18.4, FAM74A4, RP11-777F6.3, ZC3H11B, ANKRD30BP2, CSTF1, NPM1P26, RP11-15G8.1, DNAH3, RHBG, CHRNG, PLA2G2D, VN1R66P

Transcription factor: ZSCAN22 (zinc finger and SCAN domain containing 22)
